Organism: Canis lupus familiaris
Source: Gene Ontology annotations
Aspect: biological process
Evidence codes: IEA electronic annotation

Genes annotated directly (3):
- RTEL1 (regulator of telomere elongation helicase 1): involved in, IEA
- TERF2 (telomeric repeat binding factor 2): involved in, IEA
- XRCC5 (X-ray repair cross complementing 5): involved in, IEA

GO term: negative regulation of t-circle formation
Any process that stops, prevents or reduces the frequency, rate or extent of t-circle formation.
Identifier: GO:1904430
Synonyms: down regulation of t-circle formation; down regulation of telomeric circle formation; down-regulation of t-circle formation; down-regulation of telomeric circle formation; downregulation of t-circle formation; downregulation of telomeric circle formation
Parent terms: is a negative regulation of DNA metabolic process; is a negative regulation of cellular component organization; is a regulation of t-circle formation
Regulates: negatively regulates t-circle formation
